# collagen type VII trimer

Organism: Homo sapiens
Source: Gene Ontology annotations
Aspect: cellular component
Evidence codes: IEA electronic annotation; NAS non-traceable author statement; TAS traceable author statement

A collagen homotrimer of alpha1(VII) chains; type VII collagen triple helices form antiparallel dimer, which in turn associate laterally to form anchoring fibrils that connect type IV collagen in the basal lamina to plaques in the underlying connective tissue. It binds laminin.

Genes annotated directly (1):
- COL7A1 (collagen type VII alpha 1 chain): part of, TAS PMID:21421911; NAS PMID:29853175; TAS PMID:9375848; IEA

Identifier: GO:0005590
Parent terms: is a von-Willerbrand-factor-A-domain-rich collagen trimer; is a extracellular protein-containing complex; part of collagen anchoring fibril
